Relations of Homo sapiens COL5A2 in MSigDB transcription factor motif sets, through Pathway Commons

COL5A2 has its expression controlled by JUN; MAZ.